Cell type: Perivascular cells, Embryonic stem cells
Species: Homo sapiens
Database: singleCellBase
Papers: Multi-layered Spatial Transcriptomics Identify Secretory Factors Promoting Human Hematopoietic Stem Cell Development
Tissue: Embryonic stem cells

Markers, PMID 32946788 (3):
CSPG4, ACTA2, ACTC1
